Transcription factor: NFYA (nuclear transcription factor Y subunit alpha)
Species: Homo sapiens
Database: DoRothEA
Confidence scale: A (highest, curated) to E (lowest, predicted from motifs or co-expression)

Confidence B, positive mode of regulation (10):
- ABCB1 (ATP binding cassette subfamily B member 1)
- ACTB (actin beta)
- AP3M2 (adaptor related protein complex 3 subunit mu 2)
- CD74 (CD74 molecule)
- DDIT3 (DNA damage inducible transcript 3)
- FDPS (farnesyl diphosphate synthase)
- FXR2 (FMR1 autosomal homolog 2)
- PNRC2 (proline rich nuclear receptor coactivator 2)
- SP3 (Sp3 transcription factor)
- ZNF608 (zinc finger protein 608)
